Organism: Mus musculus
Source: miEAA, GO Annotations indirect mature

microRNAs (108):
mmu-miR-10a-5p mmu-miR-10b-5p mmu-miR-1199-5p mmu-miR-124-3p mmu-miR-1251-5p mmu-miR-126a-5p mmu-miR-130b-3p mmu-miR-134-5p mmu-miR-144-3p mmu-miR-148a-3p mmu-miR-150-5p mmu-miR-152-3p mmu-miR-155-5p mmu-miR-16-5p mmu-miR-17-3p mmu-miR-17-5p mmu-miR-181b-5p mmu-miR-18a-5p mmu-miR-1903 mmu-miR-1912-3p mmu-miR-1964-5p mmu-miR-1971 mmu-miR-1981-5p mmu-miR-199a-5p mmu-miR-19a-3p
mmu-miR-19b-3p mmu-miR-205-5p mmu-miR-20a-5p mmu-miR-210-3p mmu-miR-214-3p mmu-miR-216a-5p mmu-miR-217-5p mmu-miR-21a-5p mmu-miR-23a-5p mmu-miR-26a-5p mmu-miR-26b-5p mmu-miR-290a-5p mmu-miR-292a-5p mmu-miR-297a-5p mmu-miR-298-5p mmu-miR-29b-1-5p mmu-miR-29b-2-5p mmu-miR-301a-3p mmu-miR-301b-3p mmu-miR-3069-3p mmu-miR-3079-5p mmu-miR-3087-3p mmu-miR-3093-3p mmu-miR-3095-3p mmu-miR-30e-5p
mmu-miR-3110-5p mmu-miR-329-3p mmu-miR-33-3p mmu-miR-335-3p mmu-miR-339-5p mmu-miR-343 mmu-miR-344d-3p mmu-miR-344e-3p mmu-miR-3470b mmu-miR-3473a mmu-miR-3473c mmu-miR-34b-5p mmu-miR-362-3p mmu-miR-365-3p mmu-miR-369-3p mmu-miR-374b-5p mmu-miR-374c-5p mmu-miR-382-3p mmu-miR-410-3p mmu-miR-425-5p mmu-miR-466d-5p mmu-miR-466f mmu-miR-466f-3p mmu-miR-466f-5p mmu-miR-466h-5p
mmu-miR-466i-3p mmu-miR-466i-5p mmu-miR-466j mmu-miR-466k mmu-miR-466l-5p mmu-miR-466m-3p mmu-miR-466m-5p mmu-miR-466n-3p mmu-miR-466n-5p mmu-miR-466o-3p mmu-miR-466q mmu-miR-467e-5p mmu-miR-467h mmu-miR-486a-5p mmu-miR-494-3p mmu-miR-499-5p mmu-miR-511-3p mmu-miR-511-5p mmu-miR-5125 mmu-miR-5127 mmu-miR-532-5p mmu-miR-568 mmu-miR-669a-3-3p mmu-miR-669a-3p mmu-miR-669b-5p
mmu-miR-669m-5p mmu-miR-669o-3p mmu-miR-676-3p mmu-miR-677-5p mmu-miR-687 mmu-miR-696 mmu-miR-706 mmu-miR-709

microRNA set: negative regulation of T cell proliferation (GO:0042130)
